Organism: Caenorhabditis elegans
Source: Gene Ontology annotations
Aspect: biological process
Evidence codes: IEA electronic annotation; IGI genetic interaction; IMP mutant phenotype

Genes annotated directly (6):
- hda-1 (Histone deacetylase 1): involved in, IMP PMID:17011494
- xtr-1 (MX region of TRA-2 Related): involved in, IEA
- tra-2 (Sex-determining transformer protein 2): involved in, IGI with tra-3 PMID:10783162; IMP PMID:10783162; IMP PMID:560330; IEA
- tra-3 (Calpain-5): involved in, IGI with tra-2 PMID:10783162; IMP PMID:10783162
- xtr-2 (MX region of TRA-2 Related): involved in, IEA
- tra-4 (Zinc finger protein tra-4): involved in, IGI with tra-1 PMID:17011494; IMP PMID:17011494

GO term: hermaphrodite somatic sex determination
The determination of sex and sexual phenotypes in a hermaphroditic organism's soma. An example of this is found in Caenorhabditis elegans.
Identifier: GO:0042001
Parent terms: is a somatic sex determination
Child terms with annotated genes: feminization of hermaphrodite soma (1)
